glyoxylate cycle
Arabidopsis thaliana, Gene Ontology annotations

A modification of the TCA cycle occurring in some plants and microorganisms, in which isocitrate is cleaved to glyoxylate and succinate. Glyoxylate can then react with acetyl-CoA to form malate.

Identifier: GO:0006097
Synonyms: glyoxylate bypass
Parent terms: is a carbohydrate metabolic process; is a glyoxylate metabolic process
Aspect: biological process
Evidence codes: IBA biological aspect of ancestor; IDA direct assay; IEA electronic annotation; TAS traceable author statement

Genes annotated directly (3):
- AAE7 (acyl-activating enzyme 7): acts upstream of or within, IDA PMID:15533942
- ICL (isocitrate lyase): involved in, TAS PMID:10805817; IBA; IEA
- MLS (malate synthase): involved in, IEA; IBA
